Gene set: S phase
Species: Danio rerio
Database: FishEnrichr library Phenotype GeneRIF Predicted zscore
Set type: genes predicted for the term from their co-expression with genes already linked to it

Genes (124):
- snw1 (SNW domain containing 1)
- sox3 (SRY-box transcription factor 3)
- axin1 (axin 1)
- snai1a (snail family zinc finger 1a)
- cdc25b (cell division cycle 25B)
- tp53 (tumor protein p53)
- acvr2ba (activin A receptor type 2Ba)
- vgll4l (vestigial like 4 like)
- cxcr4a (C-X-C motif chemokine receptor 4a)
- sall4 (spalt-like transcription factor 4)
- fgfr1a (fibroblast growth factor receptor 1a)
- dtl (denticleless E3 ubiquitin protein ligase adapter)
- pnn (pinin, desmosome associated protein)
- dkc1 (dyskerin pseudouridine synthase 1)
- epb41l5 (erythrocyte membrane protein band 4.1 like 5)
- apela (apelin receptor early endogenous ligand)
- ctnna1 (catenin alpha 1)
- cdc6 (cell division cycle 6 homolog (S. cerevisiae))
- ryk (receptor like tyrosine kinase)
- spns1 (SPNS lysolipid transporter 1, lysophospholipid)
- sox19b (SRY-box transcription factor 19b)
- ctbp1 (C-terminal binding protein 1)
- tdgf1 (teratocarcinoma-derived growth factor 1)
- aspm (assembly factor for spindle microtubules)
- rarab (retinoic acid receptor, alpha b)
- cyp11a1.1 (cytochrome P450 family 11 subfamily A member 1, tandem duplicate 1)
- sass6 (SAS-6 centriolar assembly protein)
- dvl2 (dishevelled segment polarity protein 2)
- tjp3 (tight junction protein 3)
- prmt6 (protein arginine methyltransferase 6)
- smarcc1a (SWI/SNF related BAF chromatin remodeling complex subunit C1a)
- vox (ventral homeobox)
- hdac1 (histone deacetylase 1)
- ncapd2 (non-SMC condensin I complex, subunit D2)
- rbmx (RNA binding motif protein X-linked)
- med27 (mediator complex subunit 27)
- rac1a (Rac family small GTPase 1a)
- ddx39ab (DExD-box helicase 39Ab)
- mapk14a (mitogen-activated protein kinase 14a)
- rrm2 (ribonucleotide reductase M2 polypeptide)
- elavl1a (ELAV like RNA binding protein 1a)
- gna13b (G protein subunit alpha 13b)
- dhx16 (DEAH-box helicase 16)
- akap12b (A-kinase anchoring protein 12b)
- foxi1 (forkhead box i1)
- her5 (hairy-related 5)
- vrtn (vertebrae development associated)
- racgap1 (Rac GTPase activating protein 1)
- desi2 (desumoylating isopeptidase 2)
- aurka (aurora kinase A)
- snu13b (SNU13 homolog, small nuclear ribonucleoprotein b (U4/U6.U5))
- ruvbl2 (RuvB-like AAA ATPase 2)
- gdf3 (growth differentiation factor 3)
- lnx2b (ligand of numb-protein X 2b)
- sox11b (SRY-box transcription factor 11b)
- etv4 (ETS variant transcription factor 4)
- ctcf (CCCTC-binding factor (zinc finger protein))
- tbx16 (T-box transcription factor 16)
- med24 (mediator complex subunit 24)
- pak4 (p21 protein (Cdc42/Rac)-activated kinase 4)
- nanog (nanog homeobox)
- cyp26a1 (cytochrome P450 family 26 subfamily A member 1)
- cdt1 (chromatin licensing and DNA replication factor 1)
- fbl (fibrillarin rRNA 2'-O-methyltransferase)
- ruvbl1 (RuvB-like AAA ATPase 1)
- arf5 (ADP-ribosylation factor 5)
- nucleolin (nucleolin multifunctional protein)
- tbp (TATA box binding protein)
- bms1 (BMS1 ribosome biogenesis factor)
- nipblb (NIPBL cohesin loading factor b)
- fzd7b (frizzled class receptor 7b)
- plk1 (polo-like kinase 1 (Drosophila))
- mych (myelocytomatosis oncogene homolog)
- atp2b1a (ATPase plasma membrane Ca2+ transporting 1a)
- ttk (ttk protein kinase)
- irag2 (inositol 1,4,5-triphosphate receptor associated 2)
- tnpo2a (transportin 2a)
- acvr1l (activin A receptor, type 1 like)
- rbpja (recombination signal binding protein for immunoglobulin kappa J region a)
- st14a (ST14 transmembrane serine protease matriptase a)
- cdk2 (cyclin dependent kinase 2)
- znf574 (zinc finger protein 574)
- ssrp1a (structure specific recognition protein 1a)
- cfdp1 (chromatin remodeling protein CFDP1)
- elavl2 (ELAV like RNA binding protein 2)
- slc43a1a (solute carrier family 43 member 1a)
- tmprss4a (transmembrane serine protease 4a)
- arf1 (ARF GTPase 1)
- cdh1 (cadherin 1, type 1, E-cadherin (epithelial))
- chd7 (chromodomain helicase DNA binding protein 7)
- hcfc1a (host cell factor C1a)
- ctnnb2 (catenin, beta 2)
- metap2b (methionyl aminopeptidase 2b)
- brd2a (bromodomain containing 2a)
- bmp2b (bone morphogenetic protein 2b)
- smad5 (SMAD family member 5)
- esco2 (establishment of sister chromatid cohesion N-acetyltransferase 2)
- pwp2h (PWP2 small subunit processome component)
- stm (starmaker)
- wdr43 (WD repeat domain 43)
- ddx27 (DEAD-box helicase 27)
- ezh2 (enhancer of zeste 2 polycomb repressive complex 2 subunit)
- cnot8 (CCR4-NOT transcription complex, subunit 8)
- unga (uracil DNA glycosylase a)
- vangl2 (VANGL planar cell polarity protein 2)
- smarca4a (SWI/SNF related BAF chromatin remodeling complex subunit ATPase 4a)
- rad21a (RAD21 cohesin complex component a)
- mtrex (Mtr4 exosome RNA helicase)
- prim1 (DNA primase subunit 1)
- ror2 (receptor tyrosine kinase-like orphan receptor 2)
- asb11 (ankyrin repeat and SOCS box containing 11)
- ccnd1 (cyclin D1)
- smyd5 (SMYD family member 5)
- pou5f3 (POU domain, class 5, transcription factor 3)
- porcnl (porcupine O-acyltransferase like)
- ncaph (non-SMC condensin I complex, subunit H)
- id1 (inhibitor of DNA binding 1, HLH protein)
- caprin2 (caprin family member 2)
- uhrf1 (ubiquitin-like with PHD and ring finger domains 1)
- cnp (2',3'-cyclic nucleotide 3' phosphodiesterase)
- gspt1l (G1 to S phase transition 1, like)
- sae1 (SUMO1 activating enzyme subunit 1)
- sp1 (sp1 transcription factor)
- panx1a (pannexin 1a)
